Organism: Homo sapiens
Source: MSigDB 2026.2.Hs, GO biological process

Members (410):
SLC34A3, SLC8A2, TMPRSS6, SLC41A1, FTH1, MAIP1, DRD3, SLC35G1, TF, PICALM, CISD1, MC3R, KCNQ1, WNK4, TNNI3, SLC25A23, TMEM174, CCL14, SKP1, TMCO1, CCL23, TMEM165, CASQ2, CNNM1, ATP7B,
SLC10A7, BOLA2B, B2M, TRPV4, TSPOAP1, ATP7A, CNNM4, SLC30A8, NDFIP1, EDN2, ATP1A2, ATP13A1, BDH2, EGLN1, FXYD7, MYC, SLC30A7, APP, GRID2IP, CCDC22, CDH23, TUNAR, CARTPT, DMPK, PML,
CLCC1, SPX, ATP2C2, BMP2, MT1F, SCO1, ALAS2, MT1M, ANKH, MT4, HERPUD1, ATP2A2, GLRX3, TRPC1, S100A14, SELENOK, ENPP1, RHD, CCL3, CNR1, COX19, ENPP3, CYP4F12, FRRS1, SLC9A1,
MCU, FXYD5, SLC22A17, JPH2, FBXL5, WFS1, CTRC, PTH, BOLA2, RBX1, RYR1, ATP6V1B1, ABCB7, STK39, FTL, ATP4B, PACS2, CACNA1D, ATP13A4, TMEM203, SOD1, CACNB4, HCRTR2, RYR3, CCL15,
DRD4, GLRX5, ATP1B2, SCNN1B, P2RX1, KCNJ2, CCL5, ATP2A3, CACNB2, STIM1, STOML2, YWHAE, TMEM94, ACVR1, CCL8, ATP2B2, FXYD4, CNNM3, SLC30A2, SLC12A4, STC1, SLC24A4, ATP1A3, MCOLN1, RHCG,
EDNRB, TPCN2, ANKRD9, CCL19, C19orf12, CCR2, CCDC47, TFRC, SMAD4, KCNJ13, OTC, HRC, VPS54, MCUR1, SMAD9, THADA, CDH5, BMP6, KCNH2, MICU1, PRNP, GRIN1, ATP2B1, CYP4A11, HTR2B,
MICU2, NCOA4, TRPC4, KCTD7, ATP1B3, SLC12A1, SLC9A3, FZD9, TRPV6, SCNN1D, CALB2, BOK, VMA22, TMC6, KCNA1, MCUB, WNT5A, SCARA5, NT5E, FAM20A, RYR2, SLC17A8, IREB2, FGF23, SMAD5,
VMA12, SLC11A1, VAPB, RHAG, SMDT1, KCNH1, CALR, DRD2, MT3, CUL1, EDN3, RAP1GDS1, ATP12A, ELANE, ASPH, HTR2A, SLC39A9, MT1B, CAV1, FASLG, CP, BNIP3, ATP6V0A2, SCO2, AGTR1,
ATP13A5, MT1HL1, ARF1, TMPRSS3, SLC1A1, RHBG, FXYD6, XPR1, SLC39A14, CCL1, HMOX1, ZNHIT1, SLC39A6, MICU3, HTR2C, MT1E, SLC46A1, KCTD17, TMEM178A, CYP11B2, LETM1, TRPC5, SLC12A6, CYBRD1, CD40,
SLC9B2, TBXAS1, CCL11, ITPR1, PSEN1, CASR, SV2B, TRPA1, IFNG, HEPH, CORIN, CXCL12, BOLA3, TFR2, SLC30A1, PDZD8, ALPL, KCNK16, MT1H, KCNE3, SLC24A3, SLC34A1, SLC39A8, ANK2, SFRP4,
SLC39A7, KCNA5, NPPC, PLN, CYP4F2, SLC11A2, NPY, SCN7A, SLC30A5, TRPV5, SPP1, FXN, BAX, ITPR3, CYB561, ISCU, KCNMA1, SLC24A2, F2, MT2A, CHP1, MIR210, ATP2B4, SCNN1G, CNNM2,
CACNA1A, GLUL, SLC24A1, FATE1, SLC39A4, CYB561A3, CHERP, ANK3, CCL7, CALCB, TRPM7, SLC34A2, HPX, CYP27B1, KLHL3, PRKACA, TGM2, PTH1R, AFG3L2, CAMK2D, MT1G, ABCB6, SYNPO, ATP1B1, CIB2,
CNGB1, CIB3, CHRNA7, TMEM163, TMC8, CUTC, ERFE, SMAD1, MT1X, AGT, ATP1A1, EDN1, DRD5, ATP13A3, TMEM64, SLC12A5, COMMD1, UNC93A, RMDN3, LCN2, RGN, FTHL17, GPER1, SLC17A6, NPTN,
TPT1, DMTN, MT1A, SELENON, TESC, HCRTR1, FGFR4, TRPC7, PSEN2, STIM2, CCL13, SPPL2C, SLC8A3, ANXA6, ATOX1, TRDN, CAV3, CCR1, NPR1, ATP6V0D1, OSBPL2, ATP2C1, SLC24A5, GCM2, ADORA1,
ATP13A2, HFE, CA12, SLC30A10, SLC25A27, WNK1, FXYD3, P2RY1, SLC8B1, ACVR2B, CALCA, ADCY8, CSRP3, SLC40A1, ATP4A, RHCE, CHP2, ATP6V1A, PKHD1, SLC39A13, BCL2, EDNRA, TRPC3, ATP6AP1, FLVCR1,
SLC30A9, NEO1, HJV, TRPC6, SLC17A7, CALB1, GDF2, CAV2, MT1DP, ATP2B3, TMTC2, CALHM5, MECR, ATP2A1, BAK1, MYH7B, SLC12A2, XIAP, HEPHL1, BOLA1, ATP6V1G1, CLN3, STC2, NPPB, ABCC6,
DHRS7C, SLC8A1, FXYD1, NUBP1, ATP1A4, FTH1P19, HAMP, SCNN1A, ACO1, FTMT

Gene set: GOBP_INORGANIC_ION_HOMEOSTASIS
inorganic ion homeostasis
Exact source: GO:0098771
